ion transmembrane transport (GO:0034220)
Caenorhabditis elegans, WormEnrichr library GO Biological Process AutoRIF Predicted zscore

Set type: genes predicted for the term from their co-expression with genes already linked to it

Genes (200):
aat-5, abts-3, acy-1, acy-2, aex-3, aexr-3, ampd-1, amt-3, apt-9, arcp-1, bug-1, C26D10.6, C50D2.2, cab-1, camt-1, ccb-1, cdka-1, ceh-18, cest-19, cha-1, che-12, ckr-2, clh-2, clip-1, cpna-5,
cutl-15, daf-37, daf-7, deg-3, dgk-1, dgk-5, DH11.5, dlk-1, dmsr-1, dmsr-8, dop-2, dop-5, dpf-1, dyn-1, egl-19, egl-2, egl-21, egl-8, exp-2, F10E7.9, F21D12.3, F28E10.1, F32B5.7, F54G2.1, F57C7.4,
flp-1, flp-9, frm-3, frm-8, frpr-9, fut-8, gar-1, gar-2, gbb-1, gbb-2, gcy-28, glc-3, glr-5, glt-4, gpcp-1, gpr-158, H10E21.5, H11E01.3, hif-1, ida-1, ilcr-1, inx-1, jnk-1, jph-1, K02F2.5,
K05F1.6, K09E4.4, kcc-2, kcnl-1, kcnl-3, kin-1, kin-2, kin-29, klp-4, kvs-3, kvs-5, lec-3, lev-10, lgc-39, lgc-50, lgc-56, lge-1, lim-9, lin-18, lin-2, lron-5, madd-4, marc-5, mca-3, mct-4,
mec-1, mec-18, mec-9, mfsd-6, mgl-2, mpz-1, mrp-1, nca-2, ncs-2, ncx-2, ncx-4, nep-11, nep-2, nep-21, nep-26, nhr-1, nlp-14, nlp-21, nlp-99, npr-16, npr-2, npr-28, nrx-1, nssp-70, pde-1,
pde-4, pde-6, pdf-1, pdfr-1, pes-7, pgal-1, pghm-1, pitp-1, plc-1, pll-1, ptl-1, qui-1, R13H7.2, rab-3, rbf-1, rgs-6, rhgf-1, rpy-1, rskn-2, saeg-1, sbt-1, scd-2, seb-3, shk-1, shl-1,
sipa-1, slo-2, snet-1, snt-4, srsy-2, syd-1, T06G6.3, T12A7.2, T23F2.2, T27A10.2, T28D6.5, tag-180, tax-6, tbc-16, tig-2, tmc-1, tmem-132, tom-1, tpa-1, trk-1, twk-17, twk-43, tyra-3, unc-1, unc-10,
unc-103, unc-104, unc-13, unc-14, unc-18, unc-2, unc-25, unc-36, unc-41, unc-43, unc-49, unc-58, unc-7, unc-77, unc-79, unc-80, unc-82, unc-9, W05F2.7, W05H12.1, Y73F8A.5, ZC443.4, ZC581.9, ZK265.7, zyx-1
